# RNA polymerase III type 3 promoter sequence-specific DNA binding

Organism: Drosophila melanogaster
Source: Gene Ontology annotations
Aspect: molecular function
Evidence codes: IBA biological aspect of ancestor; IDA direct assay

Binding to a sequence of DNA that is a part of a type 3 promoter that controls transcription by RNA polymerase III (Pol III). A type 3 Pol III promoter is composed of elements upstream of the transcription start site, including a TATA box. The human U6 snRNA gene has a type 3 promoter. Type 3 Pol III promoters have not been observed in S. cerevisiae.

Genes annotated directly (6):
- Bdp1 (B double prime 1): enables, IDA PMID:27112515; IBA
- Brf (Brf RNA polymerase III subunit): enables, IDA PMID:27112515; IBA
- Pbp45 (PSEA-binding protein 45kD): enables, IDA PMID:20212087; IDA PMID:23955442
- Pbp49 (PSEA-binding protein 49kD): enables, IDA PMID:20212087; IBA
- Pbp95 (PSEA-binding protein 95kD): enables, IDA PMID:20212087; IDA PMID:25324315; IBA
- Tbp (TATA binding protein): enables, IDA PMID:23955442; IDA PMID:27112515

Identifier: GO:0001006
Parent terms: is a RNA polymerase III cis-regulatory region sequence-specific DNA binding
